NCI-H1304
Homo sapiens, Harmonizome dataset COSMIC Cell Line Gene CNV Profiles

disease: carcinoma; classic small cell lung cancer (lung primary) (Cell Line Ontology, CLO_0007987)

Set type: cell line
Association: gene-cell line associations by copy number variation of gene across cell lines
Measurement: copy number variation by microarray

High copy number (907):
LYRM4, SSR1, SLC22A23, FARS2, BPHL, RIPK1, FAM50B, MIR3691, PSMG4, BLOC1S5-TXNDC5, RPP40, TUBB2B, CAGE1, LY86-AS1, PXDC1, KU-MEL-3, F13A1, PPP1R3G, PIP5K1P1, NRN1, TUBB2A, LOC100507194, CDYL, BLOC1S5, TXNDC5,
ERVFRD-1, DSP, MAK, MIR4639, GPR135, FAM217A, TEX56P, SMIM13, PAK1IP1, ECI2, DAAM1, MYLK4, TMEM14B, NEDD9, DACT1, RREB1, MIR5689, JKAMP, PRP4K, MYLIP, SCARNA27, RIOK1, SNRNP48, WRNIP1, EEF1E1,
TMEM14C, LY86, TFAP2A, LINC00518, L3HYPDH, MIR4645, SYCP2L, LINC01600, C6orf52, GCM2, SERPINB9, ELOVL2, GCNT2, SERPINB1, GMFB, PSMA3-AS1, SERTAD4BP, SAMD4A, OFCC1, PTGDR, MNAT1, EDN1, DLGAP5, MIR4308, KIAA0586,
PSMA3, TRMT5, MIR548A1, TPMT, EXOC5, NHLRC1, ARID4A, ZFP36L1, TXNDC16, PTGER2, ACTN1, LGALS3, CGRRF1, CDKN3, MAPK1IP1L, ATXN1, SOCS4, KDM1B, HIVEP1, TMEM170B, GPR137C, RNF144B, GCH1, TIMM9, AP5M1,
C14orf39, GFOD1, SLC38A6, TOMM20L, ABHD12B, DEK, PYGL, SIX4, SIX6, GMPR, SIX1, NID2, WDHD1, MTA1, SNORD114-3, SNORD114-7, COX16, EVL, CRIP2, CRIP1, SNORD114-2, RDH11, CHGA, NOL7, TCL1B,
TCL1A, MIR127, KTN1, MIR3173, PLEKHH1, MIR5698, GSKIP, ATG14, FAM181A-AS1, DICER1, SNORD114-16, ADAM20P1, TDRD9, SNORD114-9, KIF13A, MIR5580, EIF5, EML1, TNFAIP2, MOAP1, CCDC85C, FRG1BP, SIRT5, ASPG, AK7,
DIO3OS, LINC03033, SNORD114-10, ADAM20, MIR665, MIR668, SNORD114-11, MIR1247, WDR25, WDR20, BTBD6, SLC25A29, C14orf180, MED6, ADAM21, SNORD114-17, CD83, MIR770, SPTLC2, KCNH5, BTBD7, SNORD114-15, MIR4710, MIR410, PRIMA1,
UBR7, CCNK, CCDC198, SNORD114-12, IFI27, PPP4R4, GNPNAT1, DIO3, BRF1, SNORD113-1, MIR541, TMEM121, SLC35B3, SERPINA13P, NUDT14, FRMD6-AS1, COA8, YY1, TEDC1, TTC9, MAP3K9, SETD3, SNORD114-13, PELI2, SNORD114-18,
LOC100506207, FAM181A, SNORD114-19, MIR369, BEGAIN, BMP4, CAP2, KLHL28, MIR889, IFI27L2, PRKCH, MCUR1, FRMD6-AS2, MIR1185-1, NAA30, RANBP9, SNORD113-2, L2HGDH, SNORD113-7, MIR487B, MIR487A, SNORD113-6, SNHG10, CKB, MIR758,
MIR2392, MIR656, MIR655, MIR654, PPP2R5C, SYNJ2BP-COX16, RTL1, MEG3, MEG9, MEG8, SERPINA1, MIR543, SNORD113-5, SNORD113-4, MIR377, PLD4, SNORD113-9, GPR132, SYT16, COX8C, MIR431, DLK1, MIR432, STYX, CDKL1,
SIVA1, RNF182, MIR299, SNORD114-29, SNORD114-28, MIS18BP1, TMEM179, EXOC3L4, GSC, GON7, SNORD114-22, SNORD114-23, SNORD114-21, SNORD114-26, SNORD114-27, SNORD114-24, SNORD114-25, MIR433, FKBP3, DEGS2, KTN1-AS1, LINC00605, MIR539, MIR493, MIR495,
MIR496, CEP170B, ATP5MJ, AHNAK2, SERPINA12, SERPINA10, SNORD114-14, AKT1, LOC145474, SLC25A47, ADTRP, BCL11B, PACS2, ZBTB42, MIR411, MIR412, SYNJ2BP, HULC, DICER1-AS1, SLIRP, DYNC1H1, SERPINA11, ADCK1, PRPF39, BDKRB2,
BDKRB1, PIGH, ATG2B, LINC02914, SLIRP-OT1, FRMD6, MIR323A, MIR323B, TMEM229B, HSP90AA1, CINP, ASB2, MIR382, PAPOLA, SNORA28, C14orf132, TRMT61A, MIR300, JAG2, SNORD114-8, LINC00239, MIR329-1, GOLGA5, MIR329-2, MIR381,
MIR380, IFI27L1, ITPK1, ADSS1, LINC00523, FAM8A1, ZFYVE21, CLMN, SNORD114-31, SNORD114-6, SNORD114-1, SNORD114-30, RBM24, RIN3, SNW1, LINC00520, MIR345, MIR1197, CLBA1, XRCC3, MIR1193, ADAM21P1, UNC79, SNORD114-4, CCDC197,
SNORD114-5, SYNE3, BAG5, KLC1, FERMT2, MIR485, ACTR10, MARK3, LGMN, TBPL2, DMAC2L, CYP46A1, LYSET, SLC35F4, SNORD114-20, MIR1185-2, MBOAT1, RD3L, PPP1R13B-DT, VESTAR, FANCM, SNORD127, MOK, MIR376A1, TRIM9,
MIR376A2, FBXO34, GNG2, CDCA4, TMX1, SERPINA3, NUP153, TCL6, ZNF839, ARMH4, VTI1B, TEX22, ARG2, DORIP1, PCNX1, LINC00640, MIR337, SERPINA4, ITPK1-AS1, SNAPC1, RPL13AP3, MIR134, MIR136, SERPINA9, WARS1,
KIF26A, HHIPL1, SERPINA6, SERPINA5, OTUB2, ALKBH1, MIR376B, MIR379, PPP1R13B, MIR154, MIR494, GLRX5, CDC50B, INF2, MIR409, SLC24A4, DDX24, MIR376C, RTRAF, STMND1, LINC01550, RUBCN, RNF168, LINC01599, FSCB,
RCOR1, LINC00871, LOC100130357, LMLN, TECPR2, DRC9, SEL1L, DIO2, RPS29, LRCH3, MIR4309, ID4, FBXO45, ARF6, LRR1, LOC220729, TNK2, SOS2, LOC100506499, BDH1, ANKRD18DP, PLEK2, GARIN2, ATP6V1D, FYTTD1,
STON2, ANKRD9, TSHR, RPL35A, LINC01588, RPL36AL, MGAT2, KLHDC1, MELTF, DNAAF2, PALS1, CCDC196, POLE2, RPL10L, DLG1, WDR53, MIR922, TBC1D7, SDHAP1, DLG1-AS1, EIF2S1, MIR4797, NEMF, GTF2A1, KLHDC2,
MELTF-AS1, PCYT1A, ATXN3, MUC4, GPR65, TM4SF19, TC2N, ACAP2, FAM43A, PAK2, LRRC15, PPP4R3A, CATSPERB, GP5, NCBP2, CEP19, VRK1, FBLN5, UBXN7, SENP5, GALC, CPN2, LINC00887, TFRC, NDUFB1,
TM4SF19-DYNLT2B, ATP13A3, MUC20, LOC100129345, PIGZ, LINC00911, ZDHHC19, DYNLT2B, CPSF2, PIGX, TRIP11, MIR5692C1, LINC00885, FLRT2, SLC51A, LSG1, E2F3, PPP1R2, NCBP2AS2, NRDE2, FOXN3, RPL39L, CALM1, FOXS1, ATP13A3-DT,
TMEM44, TTC8, ADIPOQ-AS1, MIR548Y, LOC100507391, ADIPOQ, LINC00642, KCNK13, ST6GAL1, SPATA7, TMEM44-AS1, DUSP15, XXYLT1-AS2, TDP1, PSMC1, SNORA11B, FOXN3-AS1, FOXN3-AS2, KCNK10, EML5, TTC7B, DGKG, GPR68, DGLUCY, EFCAB11,
MYLK2, ZC3H14, XXYLT1, HES1, CCDC88C, CRYGS, LRFN5, MASP1, SNORA81, DNAJB11, SPTSSB, LOC253573, EIF4A2, RFC4, RTP4, ETV5, AHSG, RTP1, SNORD2, TBCCD1, SNORA79, FETUB, NMRAL2P, SNORA4, LOC101243545,
TRA2B, HRG, PARL, IGF2BP2, OTOL1, THPO, NMD3, SENP2, CHRD, LIPH, DPPA2P3, B3GALNT1, CLCN2, MAP6D1, IGF2BP2-AS1, HTR3D, POLR2H, TPX2, ABCC5-AS1, ABCC5, TMEM41A, FAM131A, KLHL24, VWA5B2, ARL14,
MAGEF1, PSMD2, LOC647323, YEATS2, EHHADH-AS1, ABCF3, HTR3E, EIF4G1, MAP3K13, AP2M1, EPHB3, CAMK2N2, MIR1224, EIF2B5, DVL3, PPM1L, ALG3, ECE2, EHHADH, HTR3C, BCL2L1, COX4I2, C3orf70, CFL2, TRAPPC6B,
HM13, HM13-AS1, GEMIN2, REM1, SEC23A, DEFB123, ID1, EGLN3, DEFB119, SNHG33, DEFB118, MIA2, DEFB122, DEFB124, DEFB115, KLHL6, DEFB116, SNORD66, PNN, LINC00028, MIR3193, DEFB121, SNX6, B3GNT5, BAZ1A,
EAPP, VPS8, IGBP1P1, FAM177A1, LINC00639, SPTSSA, SRP54, OPA1, NCEH1, OPA1-AS1, ATP13A5, ATP13A4, PSMA6, MCF2L2, GHSR, MCCC1, PRORP, ECT2, PLAAT1, LAMP3, PPP2R3C, SSTR1, TNFSF10, CLEC14A, MGC2889,
SNORA67, FOXA1, NFKBIA, ATP11B, SPATA16, AKAP6, EIF5A2, RPL22L1, MIR4503, DCUN1D1, INSM2, USP13, SLC7A14, NDUFB5, ARHGAP5, MRPL47, LINC00609, PTCSC3, RALGAPA1, TTC6, NLGN1, ARHGAP5-AS1, CLDN11, BRMS1L, NUBPL,
ACTL6A, SLC25A21-AS1, PEX5L, MIR569, LOC100128164, PRKCI, PAX9, ZNF639, DENND3, KCNMB3, GPR160, SEC62, TNIK, GNB4, NKX2-8, MFN1, SLC2A2, CHRAC1, NKX2-1, MIPOL1, SKIL, SAMD7, FXR1, MBIP, SFTA3,
ZMAT3, CCDC39, LINC00578, FLJ46066, TTC14, PHC3, DNAJC19, AGO2, KCNK9, LRRIQ4, LRRC31, PIK3CA, LRRC34, KCNMB2, TERC, MYNN, SLC25A21, TRAPPC9, ACTRT3, PTK2, COL22A1, DPPA3, MIR30D, MIR30B, FAM135B,
ZFAT-AS1, KHDRBS3, LOC286094, ZFAT, HHLA1, OC90, EFR3A, MIR5194, ASAP1-IT1, CYRIB, ASAP1, ADCY8, GSDMC, SNORA31, CCDC26, SNORA25, COL18A1, CGGBP1, HTR1F, GMDS, FOXC1, BMP6, FOXF2, CHMP2B, POU1F1,
MIR4795, FOXQ1, ELOVL2-AS1, LOC285768, OTX2, CCDC175, ERO1A, TMEM260, PPM1A, OTX2-AS1, DHRS7, PCNX4, SAV1, MAP4K5, ATL1, NIN, ZFYVE26, HIF1A, SYNE2, RAD51B, TRAF3, VGLL3, RTN1, CDC42BPB, TOGARAM1,
SNORD56B, RHOJ, WDR89, PPP2R5E, SIPA1L1, HIF1A-AS2, DDHD1, FAM157A, AMN, LRRC9, ESR2, GPHB5, PSMC6, RDH12, SGPP1, ELK2AP, SDHAP2, APOD, JARID2, CEP128, GPHN, DIO2-AS1, DTNBP1, MIR570, PYDC2,
CCDC50, PHACTR1, NRXN3, CDKAL1, LINC00221, UTS2B, LINC00648, RPS6KA5, LINC01148, PTPN21, OSTN, MDGA2, KNG1, PCAT1, SNAR-I, GMNC, SST, RTP2, LOC100131635, BCL6, TPRG1-AS2, CLDN16, MIR944, TMEM207, P3H2,
IL1RAP, CLDN1, FBXO33, TP63, LOC100288846, MIR1206, LPP-AS2, TPRG1, FLJ42393, MB21D2, LPP, SNORA63, TMEM212, PLD1, NPAS3, FGF12, SCARNA20, FNDC3B, MIR1207, MIR1208, MIR1205, NAALADL2-AS3, MIR4789, NAALADL2, SI,
BCHE, SERPINI2, SLITRK3, LINC02912, TBL1XR1, SOX2, SERPINI1, SOX2-OT, WDR49, GOLIM4, PDCD10, ZBBX, MIR551B, CCAT1, EGFEM1P, MECOM, POU5F1B, HPYR1, DNAAF11, PHF20L1, TMEM71, TG, KCNQ3, IGHG1, IGHE,
IGHD, ADAM6, FAM30A, LINC00226, SNORD112, MIR1204, PVT1

Low copy number (4):
- GSTTP2 (glutathione S-transferase theta pseudogene 2)
- LOC391322 (D-dopachrome tautomerase-like)
- GSTT1 (glutathione S-transferase theta 1)
- CES1P1 (carboxylesterase 1 pseudogene 1)
